Organism: Mus musculus
Source: Gene Ontology annotations
Aspect: cellular component
Evidence codes: IBA biological aspect of ancestor; ISO sequence orthology; ISS sequence or structural similarity

Genes annotated directly (2):
- Pigm (phosphatidylinositol glycan anchor biosynthesis, class M): part of, ISS; IBA; ISO
- Pigx (phosphatidylinositol glycan anchor biosynthesis, class X): part of, ISO

GO term: glycosylphosphatidylinositol-mannosyltransferase I complex
A protein complex that is involved in the transfer of the four mannoses in the GPI-anchor precursor. In yeast S. cerevisiae this complex consists of Pbn1p and Gpi14p and in rat this complex consists of PIG-X and PIG-M.
Identifier: GO:1990529
Parent terms: is a mannosyltransferase complex; is a endoplasmic reticulum protein-containing complex
